Organism: Homo sapiens
Source: Orphanet rare diseases and associated genes

Associated genes (2):
- PRKACA (protein kinase cAMP-activated catalytic subunit alpha): part of a fusion gene, PMID:24578576
- DNAJB1 (DnaJ heat shock protein family (Hsp40) member B1): part of a fusion gene, PMID:24578576

Disease: Fibrolamellar hepatocellular carcinoma
A rare variant of hepatocellular carcinoma (HCC) presenting in adolescents or young adults with no underlying liver disease. Clinical presentation is non specific, with abdominal mass, abdominal discomfort or pain, fatigue and weight loss. Patients can also be asymptomatic. HCC markers (alpha fetoprotein) are normal. Fibrolamellar HCC presents as a unique, well-delimited mass at imagery and a biopsy confirms the diagnosis, showing well-differentiated tumor cells surrounded by thick collagen bands.
Identifier: ORPHA:401920
Parent terms: is a Carcinoma of liver and intrahepatic biliary tract; is a Rare disorder potentially indicated for liver transplant; is a Pediatric hepatic and biliary tract cancer
